microRNA set: Smpd4
Species: Mus musculus
Database: miEAA, miRTarBase mature

microRNAs (8):
mmu-miR-3089-5p, mmu-miR-466l-5p, mmu-miR-1195, mmu-miR-466d-5p, mmu-miR-466i-5p, mmu-miR-466k, mmu-miR-1199-5p, mmu-miR-1896
